# organic cyclic compound metabolic process (part 2 of 2)

Organism: Homo sapiens
Source: Harmonizome dataset GO Biological Process Annotations 2015
Set type: biological process

The chemical reactions and pathways involving organic cyclic compound. (Gene Ontology, GO_1901360)

Genes, continued:
PRKDC, ZNF485, ZNF254, HSD17B12, HMGA1, ERCC3, ZNF630, NABP1, HOXB5, RPP40, KDM4C, HEY1, MYF6, ZNF613, CTNS, ZNF713, PRODH2, E2F3, BCAS2, SIRT2, CAVIN1, USB1, TENT4A, MT-ATP6, SCRT2,
XRN2, APBB1, TPO, SS18L1, ATXN7L3, CDC34, ATMIN, TBR1, TARS2, METTL16, NFXL1, TP63, ZNF417, PIAS4, FANCM, ZNF891, FOXI1, ZNF544, SF3A1, HIP1, PDE8B, EREG, KHDRBS2, DDB2, TIPARP,
HOXC10, ZNF684, CUL4A, NEIL1, LSM5, SWI5, BARD1, VSX1, MED28, FTCD, CDYL, EBPL, SIX3, ZNF546, SSB, OSBPL5, HDAC7, RCBTB1, CHTF18, IRF7, MBNL3, RNMT, ZNF585B, EFTUD2, DHX30,
NYNRIN, GSK3A, ZNF486, TK1, ZNF786, MLXIPL, PPCS, MED9, TRPS1, SMG8, KDM2A, GSX1, WWOX, ZBTB42, ZNF600, TP53I3, PAX3, HAAO, HIF3A, PIPOX, NFATC4, INO80C, MOV10, YBX3, ZFP36L2,
ENY2, HOXB3, NCOA6, PIAS1, LHX5, SRFBP1, RPS12, ABLIM3, ZNF48, MYOCD, ENO1, LHX8, ZBTB43, ZNF615, ARV1, PMEL, CETP, FOXK1, MC1R, ZIM2, ZNF621, VGLL1, UTP18, ZNF169, NR4A1,
FOXD4, PHTF2, ASCL2, RPL30, PRR13, SLC22A11, NFYA, ZNF345, NOTCH4, EIF2AK2, ATP5MC1, MPG, MED16, SEH1L, PDXK, ZC3H12D, GSPT1, HARS1, CRTAP, IRX3, PHF10, TCF25, PTCD1, PAX1, FARSA,
TLE1, DCAF1, KARS1, ESR1, ZNF829, MND1, PDX1, ZNF135, ZNF799, ZNF101, ZNF775, PEG3, DDX20, ZNF703, TCEAL7, TERF2IP, ZNF384, DXO, HNRNPC, TCF24, TRIP6, SCML1, ZNF316, GPX1, MAP3K7,
DMRT2, IRX5, MIER3, RARS1, BRD4, NOC2L, NUP88, ZNF599, CTCF, DEAF1, BCL2, PAPOLA, TRMT10A, PUS3, RAD9B, ATP6V1B1, ZNF8, ZNF425, LIG3, LMO4, SLC52A3, CHD9, PPIA, HOXD12, FANCA,
XRCC5, PXDNL, ZNF512, ZNF517, ZBTB49, E2F2, TRPC1, TRMT2A, COMMD7, PKN2, ATF6, ZNF830, PRKAA1, ZNF222, TRMT1L, ZNF568, TARDBP, XRCC6, STAT4, SP4, SCX, MCM6, RALY, ZNF471, GRIN2A,
RNF180, UXT, ZNF879, LMO3, TGFB2, SRPK1, NBN, MED4, HSD17B4, RPL31, PLAGL1, CAD, PPP1R10, FOXO4, SNAI2, PRPF4, TAOK3, JUND, RBFOX2, ZNF836, RPL6, JMJD1C, CELF1, RFX4, ZNF416,
DNA2, DCLRE1B, ACTR8, FERD3L, POP7, ZNF735, NOBOX, HNRNPA1L2, RAD9A, THG1L, NME5, SC5D, ZNF26, OARD1, PCF11, CHCHD10, DNASE2B, MAML2, BMAL2, ERCC6L2, HENMT1, NOL9, MED13L, TADA2B, PHF1,
FOLR1, ASXL1, MYBL2, SHH, KPNB1, SUPT3H, GRHL1, RECQL, ZNF124, CREB3L1, DPYSL4, DRD1, ZNF526, TK2, HEYL, RUVBL2, SEC14L2, YTHDC2, RBM15B, CCNB1IP1, FOXQ1, ZNF827, VPS9D1, KLF10, IGHMBP2,
MAP2K6, POLR3B, GTF2F1, QRSL1, ZNF334, DNASE2, MACROD2, ZNF431, PPCDC, PAPSS1, UQCRH, RBM39, ZNF85, ZNF322, KLF5, UPF1, THAP7, DNAJB11, SMARCD2, RNASEH1, SNRPD2, OVOL1, DARS1, RRP1, SUMO1,
BHLHE22, AXIN1, ZNF444, IDI2, ASCL4, CSGALNACT1, BYSL, RPL36A, ZNF772, ZNF780A, MEIS2, KRR1, ZNF197, TRA2B, ALAD, RPA1, CSNK1D, ZNF565, APEX2, POLA2, CREB3L2, ERN2, ZNF778, PHF12, MIER1,
RAD51, FOXJ1, RB1CC1, SNRPF, NCOA3, MRPL44, ZCCHC8, HPDL, DHCR24, FOXD4L3, HSD17B1, OVOL3, ORC5, EXOSC2, ZKSCAN2, NR2E3, FANCG, MLX, LHB, WAC, ZNF234, POLK, LDB1, HMGN5, PABPN1,
DIRAS3, RAD23B, ZNF248, SF3B5, TFE3, RPE, BCDIN3D, MED8, GATA2, PCBP2, SPIDR, RARB, TRA2A, RRP36, RBM23, ASCC3, SRPK2, STAT2, DUX4L4, QTRT1, SOHLH1, GEMIN5, DRD2, TBX15, DCXR,
NAT14, PRPSAP1, PITX1, SOX6, POLQ, LIAS, ZIK1, SLC25A38, GTF2I, ZNF506, PRAME, GMEB2, ZBTB6, NFS1, IKZF2, PTS, GCNT4, ING3, ATP5MGL, TOPORS, DDT, SNRNP200, METTL14, MTAP, RC3H1,
NOTO, HES6, SATB2, MTA2, EED, ZNF84, RPF2, ZNF99, SARS2, FDXR, CC2D1A, GTF2B, RNASEH2C, SSX7, RBMS2, DARS2, PSMD14, NPPB, MGA, HDAC8, ACSM1, LMBRD1, HOXB1, ZNF768, ZFP37,
ZNF518A, MYO5A, POLR2K, PAIP1, PERM1, ALDH1L2, PRIM1, TSR3, DERA, ZNF23, IKZF1, PAXBP1, HDAC9, PCCA, COPS2, INTS8, RPS7, POLR2A, SETD7, FOXD4L5, LIN28A, DHX8, ZSWIM7, CYP21A2, ZNF518B,
L3MBTL1, GEMIN4, POP5, RPL7, APOBEC3F, HOXC8, SREK1IP1, TAF5, ZNF670, ZFX, MTERF3, SS18, ZC3H8, ZNF394, ARID1B, ZNF213, NOP10, NOL11, NR3C1, CYP11B2, RPS13, HIRA, CSDC2, RPL7A, SFR1,
NANOS2, ZNF284, ASXL3, ATP23, POU5F1, SMAD1, ZNF707, RPL9, HAND2, PTGES3, PTMA, YLPM1, MLH1, TLE4, FDFT1, CBLIF, PRDM12, MYB, PCBP3, POLR2M, ZNF461, HSF1, RNF10, NT5M, CEBPZ,
ZNF69, BCOR, ZBTB48, RFX6, UGT1A8, UCK2, ZNF367, MED1, RRN3, ZNF572, ZBTB10, EXOSC8, BHLHE40, SOAT2, ZBTB32, CYP1A2, TPRKB, ZNF521, RPAP1, ZNF705A, TXK, POU2F3, C5AR1, ZNF701, AGO4,
NUPR1, NFE2L3, FBH1, FOXD2, ZNF623, NADK2, OGG1, ELP6, TBP, HAL, TARBP1, KHSRP, SMG9, IARS2, CENPU, ZNF70, CHERP, NUDT2, ZNF3, RECQL5, ZNF541, TRIM71, IRF2, BAHD1, KCNQ1,
CHD4, TBL3, E2F1, MLF1, TIMELESS, AK7, HAND1, PUF60, CELF5, PARP2, IRF9, E2F8, HMGN1, JMY, GADD45A, NR1D2, DYNLL1, SMC5, SSU72, PRORP, ZNF865, TGIF1, HES2, ERO1B, ZNF677,
PRPS1, MED13, CDC25A, CRNKL1, HNRNPA0, ZNF618, IL4, CDKN1C, ATP7A, ZSCAN2, RPIA, KDM3B, PATZ1, ZBTB33, RBM27, TEP1, GABPB1, VCP, FANCC, ZFP90, CSTF2, UTF1, IL16, PRDM8, AK2,
RNASE2, PRDM2, ZNF445, SALL4, RBM22, AHCYL2, WTAP, BRMS1, DTX3L, NFE4, RNH1, CREBRF, ZNF398, OGDH, MAFG, TOP1MT, ADAD1, ZRANB3, RNASE1, HOXA13, PAX8, CYP17A1, NR2C1, IGF2, MBTD1,
STARD3, MCIDAS, HHEX, SRSF5, PRKRA, NONO, CETN2, ACBD3, BTBD9, INTS11, TAF11, DIO1, NFRKB, ZFP41, FOXL2, MDH1, PNPO, FASLG, RPLP1, CTCFL, CCNK, PRMT6, IARS1, SLC35D1, SNW1,
FANCI, GABPA, DNTTIP2, DNAJA3, RIDA, TWIST1, RPS5, DDX5, CMPK2, ZNF628, CPSF3, GNPNAT1, TFIP11, CYP7A1, STAR, SMYD2, MPHOSPH8, GPATCH1, FOXR1, HSD17B10, ZNF669, ELAVL4, ZNF138, UGT2B11, ALDH18A1,
TFDP1, CYP2W1, PRLR, ZNF347, DUS4L, RPL35A, CNOT6L, SUPT6H, ZNF697, PFAS, NUP58, GSTM1, NME9, TONSL, KLF13, TRIM27, PDE1A, TRMT44, POLG2, RING1, LCOR, TYR, NME6, FANCL, ADA2,
PRSS1, RAD17, TBX19, ZNF20, MSX2, RCOR2, RPS11, GPD1L, RBM8A, SMAD3, MDC1, NSMCE2, FOXD3, IFI16, CTNND2, INTS6, ZNF516, XPA, ARNT2, SMC4, ZNF812P, CYP11A1, KDM4A, POLR2B, ZNF253,
CREM, INTS9, RNF168, TAAR1, UTP23, ZNF74, KLHDC3, ZNF225, SRD5A3, G6PD, CYP4F12, CDK8, TSNAX, PURB, SNAI3, BANP, RNF4, NAMPT, ADK, ZSCAN30, TAF13, SSX3, RHNO1, PHF20, HLX,
HMGB1, MYOG, ELAC1, RPS28, CDKN2B, LGALS3, PBX3, ABCB11, CHCHD3, TBPL2, METTL25B, AARS1, YARS1, AKR1C2, ATF7IP2, CDK2, ZKSCAN1, MCM2, NUP205, FOXN4, ZNF555, ASCC1, PPP1R8, NUP214, CCNC,
ZNF878, BANF1, CCAR2, HOXD3, WDR77, U2AF2, FOXA2, KLF8, MOCOS, UGT1A7, STAT3, FOXA3, PAWR, NKRF, SMG7, LUC7L3, DDN, MZF1, HELT, CYP7B1, MYOD1, RPP30, NOTCH3, RAG2, NUDT1,
ZBTB9, RTCB, ZNF808, ZBTB20, LRRFIP1, UBC, ADARB1, WRN, UTP25, TRDMT1, MPP3, RNASEH2A, ZNF549, LIG4, PDE1B, SOX10, NUP62, SREBF2, ZPR1, TRIP12, ZNF283, TET2, MYSM1, UIMC1, SCP2,
TINF2, KDM4E, CDKN2D, TYW5, AXIN2, NUP85, SIX4, KCTD1, THRB, CD320, MAPK1, ZNF554, EGLN3, BAZ2A, DMRT1, DDX56, ZNF660, SNRNP27, DTD1, PGAP1, CREBZF, DPY30, UGDH, SERTAD3, STAT6,
SMNDC1, AR, ZNF676, BRIP1, PAPOLG, SOX15, RAD51B, USP47, ZNF664, DRD4, ID2, CIB1, APOC1, NT5E, ZNF224, PELO, RAX, SMC2, EGLN2, ZNF730, BATF, VLDLR, ATN1, MAT2A, TBL1Y,
RCL1, GDA, ETV3L, ANG, CALCOCO1, CYP1B1, ABT1, ZNF397, ZNF43, CIART, PIWIL2, WDR74, BATF2, KDM3A, CASP3, UBE2N, POLB, ALDH6A1, EDRF1, TYW1, LSM1, DKC1, ZNF136, ZNF528, CYP3A5,
EIF4G1, ZNF787, LSM8, ANP32A, APTX, ZNF675, PGR, CTPS1, SHMT2, SNRPA, RBFOX3, CDC6, ESRRA, HNRNPD, POU2F2, PTGIS, GCM1, ELL3, NCAPG, ZSCAN5B, WBP11, KDM8, HOXA4, TCF20, DDX21,
CCNH, ZNF679, FABP6, PNMT, TET1, WWTR1, MXD1, DDX39A, AK1, NCAPG2, RPS24, DTYMK, RPL34, SULT1B1, CAND2, SAMTOR, GZF1, CD2BP2, TDRD5, WARS2, ADCY4, RTRAF, LARP7, EID2B, USF2,
ZNF10, UBE2B, ZNF354A, POLR3GL, SLC27A2, BUD23, PON3, COMT, RPS4Y1, ALX4, GCFC2, BNC2, SRSF11, SFPQ, PMM1, ETV5, POLR2F, ZNF32, CYP8B1, KCTD13, ATP5PF, ZNF805, SOX18, HOXA3, ATXN3L,
HDAC2, ZNF823, CUBN, SRD5A2, NSA2, SIM2, HOXB4, ZNF212, SART1, ZNF286A, IDI1, SNRNP40, APOBEC1, ZNF436, MSH3, TRNP1, HAO2, NUP50, LSM4, NPAS2, GMNC, G3BP1, ZNF22, BIRC5, MBNL2,
POLI, SLC22A12, NDUFA10, ADAT2, ZIC2, HOMEZ, ZNF566, RBM6, RPL24, IRAK1BP1, PHB2, GTF2H5, SKOR1, SUGP1, PAF1, WDR3, ERI1, EXOG, OSR1, POLR1G, TYMS, KAT2A, ACD, GABPB2, HOXB2,
DNASE1L1, OAS3, ERI2, CHD2, HMG20B, PTBP1, SULT4A1, HMOX2, SMG1, LSS, TAF5L, MAPK3, MTHFD2, GRHL2, HIF1AN, SNAPC5, ZNF575, PKN1, ETV7, DDX4, HEATR1, CWC27, CBX8, EPHX2, RRP8,
ZFC3H1, WRNIP1, HNF1B, LSM7, SMAD2, PUDP, XRCC4, SOX1, CPSF4, ZEB1, GNMT, SQLE, PHF8, CALCRL, ZNF260, UBTF, PALB2, PRM1, BTK, NOP56, MYBL1, TFEB, TDRKH, TAL2, SNRNP25,
BRPF1, PRDM9, ALAS2, ETS1, CYP2B6, FIZ1, SALL3, ZMYM2, AKR1B1, XAB2, EYA4, TRMT10C, TARBP2, ZNF256, CNOT11, ZNF569, MLYCD, NUDT3, MTR, RXRG, GTF2A1, REXO2, RAD1, CRH, CTNNB1,
GUCY2F, TARS1, UROC1, TADA1, LEPR, SSX1, LPXN, SNAPC2, RPUSD4, STOML2, POLR3C, MED23, PIAS2, PCNA, ENTPD3, SBNO2, TUT1, MESP1, RAD51AP1, SMARCA1, BICD1, ZNF438, UGGT1, EAF1, SUZ12,
GATA4, ZNF845, PNN, ZNF771, AK8, FOXA1, TRRAP, AHRR, ZNF230, ZNF385A, NAF1, NFX1, LCORL, NUDT9, PBX1, ENPP1, UGT2B7, SPEN, CTNND1, ZNF746, ZNF709, TDP1, REV1, A1CF, SYCP1,
ZNF692, HOXC5, GSTM2, APP, PDE4B, TAF9B, NUDT18, ZNF324B, ATXN7, NR2C2AP, INTS5, TEAD4, TBL1X, CPSF7, HNF4A, TGIF2LY, ZNF354C, MCRS1, CSRNP3, ZNF140, INTS2, TSHZ2, SRRM4, HNRNPF, TYW1B,
IRF2BP1, CMTR2, HMBOX1, USP39, ZNF596, AK3, ZNF281, DMRTA1, PRDM1, E2F6, TCOF1, NFE2, HELQ, ATF1, SPATA22, PARP14, NUDT16, PGD, RBX1, HOXD11, SNCA, ZBTB47, POLL, IRF3, ETV2,
FECH, ZNF750, SSBP3, RORC, NMNAT2, COASY, ZNF107, DR1, PRDX4, NSDHL, ZBTB1, DCAF13, CELF2, MUS81, DHX15, P4HA2, SLC2A4RG, CPSF6, SATB1, E2F4, TYRP1, SUDS3, AOX1, NFATC1, CELF4,
EHMT1, SF3B1, ACHE, ZNF12, ZNF492, CREB1, HTT, MED14, RPL4, NUFIP1, ASPDH, DCT, PRMT5, PDE7B, MAOB, RFX2, UCK1, PRPF31, NSD3, PRPF38B, KEAP1, DHX29, ZNF624, DDIT3, RPL32,
ZBTB3, HDGF, MED12L, MBD3, SP2, BAAT, USP16, RARA, ZNF583, RPEL1, CHURC1, CD40LG, FOXE3, SCARF1, POLN, GPR37, AZGP1, DBF4, TRMT9B, NKX2-3, INTS1, ZNF705G, SARS1, ZNF326, ZNF404,
BABAM1, SKIC8, RELB, NKX2-1, RNASE11, ZNF683, CHRAC1, SMARCAL1, ZKSCAN5, PPP2R1A, MEF2D, UGT2B4, TOP3A, RBM4, ZNF391, XPC, CNOT1, POLR3D, ELK3, FSHB, MITF, NUP133, CELA3B, PES1, ATP6V1B2,
CDC73, NPAT, ZC3H12A, MED12, PUS1, MRTFA, BABAM2, RPL26, DUOX1, PTHLH, HSD17B8, UMPS, NKX2-8, GCDH, UBB, TRAPPC2, HES4, ZBTB8A, NANOG, ATOH8, HOXC9, DHX35, ADSL, ZNF155, ZSCAN31,
MRM3, RAMP2, TBX21, RAD21L1, SNRPA1, LDLR, ZNF774, RSRC1, GINS1, TSHZ1, BCCIP, MCEE, TSN, SUV39H1, ZNF287, ZNF337, TYW2, GLI1, ZNF835, FGFR1, LCMT2, PDXP, DHX34, KLF6, POU6F1,
LBX1, REXO1, COX15, UQCRB, SULT1C4, FKBP6, ZNF571, REXO4, ZNF714, THRAP3, ZNF354B, CRYM, NFKBIB, ZNF285, SERPINA6, CACNA1H, EXOSC1, ZNF200, OAT, AKAP8, MMS22L, ILF3, SETD1B, GRHL3, METTL2A,
UGP2, GATAD2B, RDH8, SMUG1, NAB2, ATF5, EIF3E, FOXP4, CMPK1, ZNF674, YEATS4, ZNF408, ZNF581, GMDS, DMAC2L, TCEAL4, ALDH4A1, GTF2H4, AIFM1, PABPC1, PA2G4, PANK4, CYP2D6, AFMID, PYCR2,
ADCY2, AKR1D1, OTUB1, MRGBP, ZNF229, ZNF620, RNF111, SLC27A5, ZNF17, POLR1D, LMX1A, GCM2, PAPSS2, ATP5IF1, MARS2, APLF, FOXF2, EIF4B, GFI1, ZFP42, AQR, LSM11, NADSYN1, EGF, TCF7L2,
PNRC2, RPS27L, NBAS, TAF7, XRN1, SLC26A1, COMMD1, DPF1, ANXA1, SF1, LIN28B, PROX2, NCOA5, SRSF8, TAF1L, SETD2, SNRPB2, ZNF490, ZNF563, HOXD13, SCML2, HSF2, MAZ, ZNF585A, LSM3,
MCMDC2, ONECUT2, CGGBP1, MAT1A, PBRM1, TFB1M, MTFMT, RBBP7, APOL2, CBFB, DRD3, RPL28, MORF4L2, CENPF, HLF, ING5, NRIP2, POLR1H, YAP1, ZNF841, LAS1L, LEF1, ZNF214, ZNF736, ZNF584,
BARHL2, ATRIP, EXD2, STAT5B, ACACA, LDHC, LHX2, ALLC, RPL13, ZNF358, MED20, RPS9, HNRNPU, PABPC3, HES5, USF1, GMPS, U2AF1L4, TEAD3, PRPF39, NELFA, RNASET2, ZNF781, TFDP3, THOC2,
ZNF250, MESP2, ZNF502, ZNF430, NHP2, ZNF532, KMO, ATF2, TAF2, PPP5C, KAT7, ZNF382, ARID5A, ZNF236, ESRRG, SUGP2, CUX1, ZSCAN16, ZNF682, ZNF30, ESR2, BUD31, TPR, YWHAH, SKIL,
MEN1, KMT5C, POLR1F, PRDM16, ATP5MF, NFATC3, SULT1E1, ATXN3, AMDHD1, ZFPM1, FSTL3, POLR3F, FAM111A, KANK2, ZNF611, ADRA2A, SULT1A1, TFB2M, TCEAL2, TATDN2, CARF, HDAC3, ATP5PD, RAMAC, HNRNPL,
CYP2A7, PPARGC1A, TALDO1, GARS1, TAOK1, SUPT7L, HSD17B7, RRP1B, POU5F2, CHRNA4, BRD9, CRTC2, UBE2A, DENND4A, ZNF512B, N4BP2, HOXC11, SBDS, RSAD1, DTL, SRBD1, MTHFD1L, SRA1, RERE, ZNF687,
NARS1, USP21, FLAD1, OCLN, GINS2, HOXA6, CDC7, LOXL2, POU3F3, ZNF37A, DDX47, DHFR2, ZNF763, RNF8, POLD3, TAF4B, OVOL2, KYAT1, POU4F1, EEF1E1, NKX2-6, APOBEC3G, THOC6, RPA4, SNRNP35,
SLC23A1, HOXD9, HBP1, AMPD1, DNAJC8, LAGE3, NR2C2, BRD2, ENPP4, FOXG1, THOC1, RPL27, DEDD, COMMD9, RELA, KMT5A, DDX1, ZNF165, EEF1A1, ZBTB22, KMT2E, TATDN3, L3MBTL2, OSGEPL1, APOB,
THAP9, ZNF524, POLR3G, RBM28, ZNF420, NEUROG1, UPP2, PUSL1, NOP2, TCF7L1, PRPF38A, SMARCAD1, CYP2F1, GATAD2A, CCNO, KLF7, SIRT7, SCAF8, ZNF175, RNASE6, TJP2, SWAP70, TMEM14C, PRPF40A, OSBPL1A,
ZNF423, KAT2B, TGIF2LX, NUDT12, HNRNPH1, GTF2E1, IREB2, PPWD1, CUL4B, HOXA7, SYCE3, ZNF157, CIRSR, URM1, PPA2, RPL15, HEXIM2, PCGF1, RMI1, PRG3, LSM10, TSEN54, TUT4, MVK, ZNF480,
NUDT5, NGDN, CSTF3, ZNF396, ENDOG, APEX1, SIX5, SETMAR, SLC2A9, PTPN14, GUCY2D, SCRT1, GMPR2, FDX1, RPL10, MEAF6, QKI, CDA, P4HA1, SLCO1B3, TSSK6, APOBEC3C, THOC7, FOLH1, SAFB2,
EXOSC9, ZNF280D, NME3, HLCS, BRDT, FOXJ2, ZNF195, MTHFD1, MXI1, CGAS, HOXB7, ZNF148, POLD1, SMC6, PPRC1, FOXP3, PARP1, AKAP17A, NTHL1, PPA1, RTCA, ERO1A, UTP14A, PHF13, METTL2B,
ERCC2, ING4, SRD5A1, FOXE1, GMPPB, H3-4, TGFB1, RPUSD2, TG, LIPE, CNOT8, ENPP2, PRPSAP2, FEZF2, PWP1, INTS7, HOXA2, IDH3B, HES3, NKX3-2, BCL9L, ABCC1, GUCA2B, QPRT, ID4,
ERCC6, SREBF1, TDRD6, RYBP, POLR1E, HELLS, GLIS1, ZBTB8B, NUDT4, ZNF174, TCEANC, METTL4, CDX2, PPP4R2, UVRAG, FAN1, STARD5, IRF1, NUP153, ZSCAN29, ZNF785, MLLT10, MMAA, PEX2, SRRM1,
NPPA, MYPOP, RASL11A, GLYR1, TUT7, BPTF, ZFAT, BTG2, ZNF619, CTC1, SP8, GALT, PC, EOMES, ZKSCAN7, SOX17, SNUPN, SP5, HINT1, CNBP, NUDT15, ADM, ATG16L2, SYNCRIP, RBMY1D,
TCN2, PLRG1, ABCB6, CNOT10, NPAS3, BACH2, ZNF862, CEBPB, NEUROD6, PRSS3, LITAF, ASIP, ZNF789, EFCAB6, ALYREF, ZNF586, BRD7, ASZ1, ZFPM2, RREB1, MBNL1, UBE2D1, MED29, POLE4, PRPS1L1,
GBA2, LIPT2, TEF, XBP1, CNP, CREB3L4, ERBB2, ZNF77, ZNF33A, ZNF266, CDC25C, ZSCAN25, TRMT61A, TAF3, ESS2, ATXN1, TAF1, ZNF649, VAX2, AKR1C3, SPHAR, ZNF614, SNRNP48, ZNF440, CYP51A1,
ZC3H12C, POLR3A, CAMTA2, TFPT, TERF2, EYA2, GATA5, CCDC85B, ZNF726, CLN8, TWNK, RDM1, TSPO, APOA1, PARP15, LRTOMT, MYT1L, RFWD3, INSIG1, ZNF25, SFMBT1, PRIM2, CCDC88A, PSPC1, FOXN2,
MED15, RO60, ZBTB46, NFIC, GINS3, ZNF133, HNRNPLL, NIPSNAP2, ZNF219, HSD3B7, PGM3, IMP3, ZBTB7A, RBM11, DHX9, CNOT12, EIF2AK1, SPIN1, RPS21, RRM2, HSD17B3, POLH, SOX12, LOC81691, DCK,
MMAB, SHPRH, NOLC1, LONP1, LMCD1, CCNL1, DDX6, DLG2, UBE2U, MAMLD1, PDCD11, TCFL5, DHX32, ZHX1, ZNF75A, USP7, TSPYL2, TATDN1, PCBD2, GRSF1, ZNF41, GTF3C6, NSRP1, RPS23, RPS4X,
AKNA, CC2D1B, CBFA2T3, ST18, MTRR, ATP6V0A2, EP300, FEV, DDX3X, ZBTB2, PHOX2A, MARF1, NEIL2, ERCC1, ZFHX3, SOX21, PURA, ICE1, SLC35B2, DNTT, CTIF, ELP3, TFCP2L1, ZNF267, PAN2,
VPS72, ZNF419, HELZ2, BRD8, TENM1, EMG1, USP3, YBX2, MCCC2, LRP5, ZNF507, HOPX, SALL1, MAT2B, ZNF708, SHOX, ZSCAN23, ZCRB1, DEPDC1, PIWIL1, CYP24A1, ZNF383, LDLRAP1, DDX23, BCLAF1,
ZBTB26, RIOX1, DDX39B, SREK1, SMARCA5, RBMX, MPHOSPH6, ZFP69, RECQL4, NUSAP1, HOXA11, L3MBTL3, RPS3, SSBP1, ADAT1, MYBBP1A, PRPS2, GPER1, ATR, ETF1, DUSP11, CHAF1A, MT3, MMADHC, NSUN4,
MCM5, ZNF652, RBM5, CLN6, ZFP36L1, MECOM, FDPS, BHMT2, SETD3, VIRMA, HTRA2, DIS3, GATA1, TCF15, HNRNPH2, ZNF883, NFKBIZ, PELP1, MED25, MCCC1, CBX2, TCEAL5, UHRF1, SAMHD1, TAF1C,
MLXIP, SNU13, PYCR1, VGLL4, PUS10, LSM2, ERBB4, ZBTB12, DQX1, CTU1, CBX4, DHX37, APOBEC4, EBF4, HMGB3, CHD8, EME1, NMNAT3, ZBTB41, BIRC2, ZNF202, TFAP4, ZCCHC12, TRMU, TPH1,
ADCY10, ZNF844, ZNF559, H2AX, DMBX1, ZNF573, ZNF536, NOCT, MED11, ACTL6B, EXOSC3, ADNP2, ZNF80, CHEK2, PRDM4, CTU2, LIN54, NACA, NSUN5, EXOSC4, NKX2-5, SERTAD2, HOXD8, ATOH7, CIDEC,
SRRT, PBX2, JMJD6, HSPD1, ZFP57, RTF1, TXNRD1, ZIC3, CMTR1, TRAF7, CHD5, ISX, LHX3, POLD2, ZSCAN20, SNRPE, RPS25, ZNF592, RAN, ZNF117, FOXS1, UNCX, DUS1L, FTO, NUP54,
LYL1, ZNF143, SOX3, SCMH1, ZNF543, ANK1, ZNF680, CPSF2, TCIRG1, RRAGC, RBM17, MSH2, ZNF426, CASC3, MKX, IRF4, ITPA, MBD4, HLTF, CDC45, PDE4C, NR4A2, ZBTB17, NR1I3, EAF2,
SMURF2, ZKSCAN4, MAP3K9, SLC17A3, ZNF540, RUVBL1, PMS2, MCM7, SCAI, MACROD1, DHX57, CYP4F2, NELFCD, STUB1, TYW3, EBF3, MTREX, IMP4, ALDOA, SNAPC1, RPL11, HOXD10, PTGER3, NLK, ZNF98,
ZNF791, HMGCR, OGA, SART3, POLR2J, CNOT3, SMAD6, ELF5, PSMC3IP, HMBS, GCKR, REV3L, PAX2, CTRB2, CELF6, ERN1, ZNF766, TRIP11, BMAL1, AIRE, GBX1, TCEAL1, WDR33, INO80B, CITED4,
U2SURP, RPS14, SCAF11, SCAND3, HNRNPDL, IWS1, PPARG, EXD3, THAP11, UBE2T, TPH2, DUS3L, BLM, GSPT2, PHRF1, SOX2, UGT1A4, TCEA2, ADAR, NAXE

Link: http://amigo.geneontology.org/amigo/term/GO:1901360
